ATHB-15 binding targets
Arabidopsis thaliana, Plant Cistrome DAP-seq (O'Malley et al. 2016)

Family: HB
Product: Homeobox-leucine zipper family protein / lipid-binding START domain-containing protein
GEO sample: GSM1925326
Assay: DAP-seq on native, methylated leaf genomic DNA
Peaks: 6538
Target rule: peak summit from 1,000 bp upstream to 200 bp downstream of the gene start

Genes with a peak near their start (2078):
5PTase12, A/N-InvB, AAP2, AAP3, AAP7, AAP8, AAPT2, AATP1, ABCA10, ABCA2, ABCB2, ABCC9, ABCG13, ABCG18, ABCG33, ABCG39, ABCG40, ABI4, ABIL3, ACA.l, ACA7, ACD11, ACDO1, ACL5, ACR10,
ACT12, ACT4, ADF2, ADF7, ADF9, ADPG1, AGD11, AGK2, AGL48, AGL62, AGO9, AGP14, AGP18, AGP24, AGP4, AGP7, AIL5, AIR9, AIRP2, AK-HSDH II, AKRP, ALE2, AMR1, AMSH3, AP19,
APD4, APG10, APL, APO2, APR3, AQI, ARA12, AREB3, ARF19, ARF22, ARI1, ARI15, ARLA1B, ARP5, ARPC1A, arpc2b, ARSK1, ASD2, ASG1, ASIL2, ASN3, At17.1, AT1G01500, AT1G02080, AT1G02290,
AT1G02300, AT1G02630, AT1G02660, AT1G02670, AT1G03010, AT1G03070, AT1G03495, AT1G03820, AT1G03920, AT1G03982, AT1G03990, AT1G04280, AT1G04295, AT1G04390, AT1G04445, AT1G04684, AT1G04720, AT1G04780, AT1G05090, AT1G05280, AT1G05290, AT1G05291, AT1G05650, AT1G05925, AT1G05930,
AT1G06000, AT1G06010, AT1G06090, AT1G06830, AT1G07300, AT1G07470, AT1G08165, AT1G08170, AT1G08210, AT1G08580, AT1G08590, AT1G08910, AT1G08940, AT1G09010, AT1G09160, AT1G09310, AT1G09440, AT1G10000, AT1G10100, AT1G10110, AT1G11340, AT1G11440, AT1G11730, AT1G12530, AT1G12540,
AT1G12663, AT1G12870, AT1G12990, AT1G13200, AT1G13448, AT1G13670, AT1G14060, AT1G14070, AT1G14190, AT1G14460, AT1G14470, AT1G14480, AT1G14688, AT1G14780, AT1G14960, AT1G15090, AT1G15350, AT1G15400, AT1G15415, AT1G16635, AT1G16640, AT1G16690, AT1G16850, AT1G16858, AT1G16860,
AT1G17200, AT1G17620, AT1G17670, AT1G17744, AT1G17970, AT1G18415, AT1G18440, AT1G18980, AT1G19190, AT1G19230, AT1G19600, AT1G19710, AT1G19835, AT1G19968, AT1G20135, AT1G20480, AT1G20530, AT1G20540, AT1G20810, AT1G20880, AT1G20970, AT1G21000, AT1G21090, AT1G21326, AT1G21440,
AT1G21630, AT1G21695, AT1G21730, AT1G21975, AT1G22110, AT1G22190, AT1G22230, AT1G22670, AT1G23149, AT1G23150, AT1G23220, AT1G23690, AT1G23970, AT1G23980, AT1G24060, AT1G24062, AT1G24130, AT1G24270, AT1G24420, AT1G24440, AT1G24480, AT1G24485, AT1G24620, AT1G25230, AT1G25375,
AT1G26270, AT1G26796, AT1G26797, AT1G27280, AT1G27540, AT1G27670, AT1G28190, AT1G28390, AT1G28395, AT1G29179, AT1G29770, AT1G29960, AT1G30170, AT1G30320, AT1G30350, AT1G30690, AT1G30760, AT1G30820, AT1G30845, AT1G30910, AT1G30974, AT1G31150, AT1G31163, AT1G31430, AT1G31660,
AT1G31710, AT1G31720, AT1G31850, AT1G32583, AT1G32700, AT1G32930, AT1G33680, AT1G33700, AT1G34380, AT1G34490, AT1G35190, AT1G35330, AT1G35461, AT1G36390, AT1G36950, AT1G36960, AT1G42120, AT1G42960, AT1G42980, AT1G43020, AT1G43171, AT1G43765, AT1G44010, AT1G44085, AT1G44094,
AT1G44674, AT1G45015, AT1G45545, AT1G47410, AT1G47765, AT1G48820, AT1G48953, AT1G48960, AT1G48970, AT1G48980, AT1G49730, AT1G49870, AT1G49952, AT1G50070, AT1G50190, AT1G50380, AT1G50603, AT1G50630, AT1G50650, AT1G50750, AT1G50930, AT1G50980, AT1G51030, AT1G51090, AT1G51320,
AT1G51402, AT1G51440, AT1G52190, AT1G52325, AT1G52330, AT1G52750, AT1G53180, AT1G53400, AT1G53542, AT1G53543, AT1G53620, AT1G53950, AT1G53980, AT1G54980, AT1G55045, AT1G55615, AT1G56060, AT1G56085, AT1G56120, AT1G56145, AT1G56350, AT1G56690, AT1G57570, AT1G57600, AT1G57765,
AT1G57790, AT1G58265, AT1G58602, AT1G59453, AT1G59570, AT1G59800, AT1G59833, AT1G59835, AT1G60200, AT1G60410, AT1G60590, AT1G60783, AT1G61260, AT1G61600, AT1G61660, AT1G61688, AT1G61900, AT1G62760, AT1G63080, AT1G63105, AT1G63210, AT1G63600, AT1G63850, AT1G63960, AT1G64107,
AT1G64190, AT1G64195, AT1G64340, AT1G64360, AT1G64380, AT1G64530, AT1G64710, AT1G64800, AT1G65900, AT1G66060, AT1G66300, AT1G66440, AT1G66900, AT1G66940, AT1G67210, AT1G67280, AT1G67430, AT1G67450, AT1G67510, AT1G67580, AT1G67640, AT1G67700, AT1G67855, AT1G68200, AT1G68600,
AT1G68810, AT1G68862, AT1G68920, AT1G69190, AT1G69360, AT1G69430, AT1G69680, AT1G69710, AT1G69890, AT1G69900, AT1G70030, AT1G70250, AT1G70620, AT1G70770, AT1G71200, AT1G71235, AT1G71810, AT1G72240, AT1G72420, AT1G72510, AT1G72852, AT1G72855, AT1G73110, AT1G73380, AT1G73660,
AT1G74150, AT1G74220, AT1G74330, AT1G74453, AT1G74456, AT1G74860, AT1G74875, AT1G74940, AT1G75050, AT1G75290, AT1G75400, AT1G75420, AT1G75590, AT1G75600, AT1G75717, AT1G75760, AT1G75770, AT1G75870, AT1G75880, AT1G75960, AT1G76010, AT1G76050, AT1G76110, AT1G76170, AT1G76350,
AT1G76640, AT1G76670, AT1G77020, AT1G77040, AT1G77280, AT1G77290, AT1G77600, AT1G77700, AT1G77855, AT1G78150, AT1G78560, AT1G78880, AT1G78882, AT1G78890, AT1G79080, AT1G79220, AT1G79620, AT1G79910, AT1G80120, AT1G80180, AT1G80450, AT1G80470, AT1G80520, AT2G01023, AT2G01480,
AT2G01600, AT2G02680, AT2G02730, AT2G02960, AT2G03350, AT2G03780, AT2G04045, AT2G04170, AT2G04675, AT2G04680, AT2G05970, AT2G06960, AT2G07215, AT2G07290, AT2G08986, AT2G10020, AT2G10537, AT2G11200, AT2G11778, AT2G14000, AT2G14060, AT2G14520, AT2G14910, AT2G15000, AT2G15260,
AT2G15300, AT2G15318, AT2G15320, AT2G15340, AT2G15500, AT2G15770, AT2G16505, AT2G16620, AT2G16860, AT2G17150, AT2G17160, AT2G18240, AT2G18540, AT2G18680, AT2G18721, AT2G18770, AT2G19010, AT2G19160, AT2G19340, AT2G19572, AT2G20463, AT2G20465, AT2G21110, AT2G21210, AT2G21420,
AT2G21630, AT2G21760, AT2G22030, AT2G22080, AT2G22088, AT2G22122, AT2G22220, AT2G22795, AT2G22942, AT2G23020, AT2G23348, AT2G24020, AT2G24545, AT2G24690, AT2G24692, AT2G24990, AT2G25305, AT2G25310, AT2G25312, AT2G25482, AT2G25910, AT2G25970, AT2G26160, AT2G26240, AT2G26440,
AT2G26720, AT2G27180, AT2G27500, AT2G27535, AT2G27650, AT2G27660, AT2G27830, AT2G28090, AT2G28200, AT2G28220, AT2G28315, AT2G28410, AT2G28510, AT2G28540, AT2G29170, AT2G29180, AT2G29340, AT2G29430, AT2G30220, AT2G30350, AT2G30362, AT2G30480, AT2G30925, AT2G30930, AT2G30933,
AT2G30990, AT2G31930, AT2G32240, AT2G32280, AT2G32315, AT2G32320, AT2G33390, AT2G33550, AT2G33960, AT2G33970, AT2G34080, AT2G34185, AT2G34186, AT2G34190, AT2G34580, AT2G34585, AT2G35070, AT2G35280, AT2G35470, AT2G35480, AT2G35750, AT2G35760, AT2G35765, AT2G36053, AT2G36330,
AT2G36550, AT2G36730, AT2G37230, AT2G37420, AT2G37840, AT2G38500, AT2G38970, AT2G39000, AT2G39320, AT2G39520, AT2G39710, AT2G39960, AT2G40081, AT2G40390, AT2G40530, AT2G40802, AT2G40860, AT2G40995, AT2G41020, AT2G41120, AT2G41130, AT2G41710, AT2G41970, AT2G42330, AT2G42420,
AT2G43445, AT2G43465, AT2G43660, AT2G43670, AT2G43800, AT2G43850, AT2G43860, AT2G43890, AT2G44220, AT2G44360, AT2G44578, AT2G44600, AT2G44760, AT2G45290, AT2G45630, AT2G46494, AT2G46535, AT2G46670, AT2G46890, AT2G46940, AT2G47150, AT2G47440, AT2G47560, AT2G47670, AT2G47740,
AT3G01260, AT3G01300, AT3G01516, AT3G01740, AT3G01890, AT3G01961, AT3G02220, AT3G02242, AT3G02420, AT3G02430, AT3G03272, AT3G03280, AT3G03726, AT3G03828, AT3G03852, AT3G04545, AT3G04732, AT3G04930, AT3G05390, AT3G05400, AT3G05685, AT3G05770, AT3G05910, AT3G06019, AT3G06090,
AT3G06590, AT3G06770, AT3G06962, AT3G06990, AT3G07025, AT3G07320, AT3G07425, AT3G07510, AT3G07660, AT3G07670, AT3G08490, AT3G08762, AT3G08840, AT3G08960, AT3G08980, AT3G09960, AT3G10040, AT3G10260, AT3G10330, AT3G10900, AT3G10980, AT3G11560, AT3G11690, AT3G12390, AT3G12470,
AT3G12545, AT3G12710, AT3G12760, AT3G12910, AT3G13277, AT3G13370, AT3G13820, AT3G13980, AT3G14185, AT3G14190, AT3G14250, AT3G14320, AT3G14520, AT3G15110, AT3G15518, AT3G15605, AT3G15650, AT3G15770, AT3G16370, AT3G16660, AT3G16851, AT3G16895, AT3G16900, AT3G17265, AT3G17550,
AT3G17560, AT3G17920, AT3G18350, AT3G18420, AT3G18430, AT3G18815, AT3G18940, AT3G19030, AT3G19035, AT3G19055, AT3G19070, AT3G19370, AT3G19800, AT3G19895, AT3G19940, AT3G20150, AT3G20390, AT3G20490, AT3G20640, AT3G20690, AT3G21670, AT3G21710, AT3G21960, AT3G22350, AT3G22550,
AT3G22920, AT3G23200, AT3G23260, AT3G23750, AT3G23840, AT3G24230, AT3G24420, AT3G24460, AT3G24490, AT3G24516, AT3G24535, AT3G25080, AT3G25120, AT3G25130, AT3G25210, AT3G25290, AT3G25700, AT3G25805, AT3G25930, AT3G25940, AT3G25950, AT3G26147, AT3G26240, AT3G26561, AT3G26720,
AT3G26880, AT3G27290, AT3G27325, AT3G27360, AT3G27390, AT3G27590, AT3G27610, AT3G27968, AT3G27970, AT3G28321, AT3G28370, AT3G28440, AT3G28560, AT3G28580, AT3G29010, AT3G29070, AT3G29180, AT3G29300, AT3G29375, AT3G29680, AT3G29720, AT3G30345, AT3G32180, AT3G42160, AT3G42860,
AT3G43153, AT3G44050, AT3G44060, AT3G44090, AT3G44160, AT3G44590, AT3G44710, AT3G44870, AT3G45070, AT3G45093, AT3G45110, AT3G45275, AT3G45420, AT3G45630, AT3G45910, AT3G45940, AT3G46270, AT3G46470, AT3G46904, AT3G47342, AT3G47347, AT3G47348, AT3G47400, AT3G48185, AT3G48200,
AT3G48800, AT3G49040, AT3G49300, AT3G49305, AT3G49350, AT3G49420, AT3G49460, AT3G50337, AT3G50810, AT3G51010, AT3G51057, AT3G51150, AT3G51171, AT3G51200, AT3G51280, AT3G51330, AT3G51940, AT3G51950, AT3G52460, AT3G52760, AT3G52920, AT3G52980, AT3G53590, AT3G53600, AT3G54000,
AT3G54780, AT3G54790, AT3G54800, AT3G55170, AT3G55566, AT3G55760, AT3G56060, AT3G56200, AT3G56600, AT3G56740, AT3G57220, AT3G57420, AT3G57460, AT3G57480, AT3G57630, AT3G57700, AT3G58090, AT3G58193, AT3G58196, AT3G58210, AT3G58320, AT3G58390, AT3G58410, AT3G58795, AT3G58860,
AT3G58900, AT3G59020, AT3G59370, AT3G59765, AT3G59845, AT3G60110, AT3G60560, AT3G60790, AT3G61160, AT3G61310, AT3G61320, AT3G61898, AT3G61920, AT3G62270, AT3G62400, AT3G62499, AT3G62570, AT3G62640, AT3G62730, AT3G62735, AT3G62780, AT3G63220, AT3G63233, AT3G63460, AT4G00390,
AT4G00560, AT4G00600, AT4G00752, AT4G00840, AT4G01245, AT4G01330, AT4G01455, AT4G01703, AT4G01730, AT4G01735, AT4G01740, AT4G01910, AT4G01915, AT4G01925, AT4G02000, AT4G02190, AT4G02540, AT4G02620, AT4G02630, AT4G02660, AT4G02715, AT4G02750, AT4G02830, AT4G03723, AT4G04200,
AT4G04680, AT4G04745, AT4G05632, AT4G07786, AT4G08263, AT4G08330, AT4G08345, AT4G09110, AT4G09690, AT4G09860, AT4G09890, AT4G10190, AT4G10210, AT4G10320, AT4G10330, AT4G11020, AT4G11190, AT4G11393, AT4G11950, AT4G12640, AT4G12950, AT4G13110, AT4G13245, AT4G13450, AT4G13992,
AT4G14020, AT4G14290, AT4G14300, AT4G14380, AT4G14450, AT4G14720, AT4G14746, AT4G14780, AT4G15460, AT4G15990, AT4G16060, AT4G16180, AT4G16190, AT4G16230, AT4G16450, AT4G16765, AT4G16835, AT4G17260, AT4G17453, AT4G17616, AT4G17765, AT4G17850, AT4G18260, AT4G18340, AT4G18670,
AT4G18823, AT4G18975, AT4G19220, AT4G19670, AT4G20040, AT4G20460, AT4G20470, AT4G20860, AT4G21170, AT4G21215, AT4G21216, AT4G21323, AT4G21580, AT4G21630, AT4G21640, AT4G21745, AT4G21926, AT4G21970, AT4G22160, AT4G22214, AT4G22290, AT4G22900, AT4G23090, AT4G23420, AT4G23520,
AT4G23530, AT4G23740, AT4G23820, AT4G24050, AT4G24480, AT4G25070, AT4G25150, AT4G25250, AT4G25400, AT4G25600, AT4G25845, AT4G26255, AT4G26310, AT4G26410, AT4G26580, AT4G26582, AT4G26810, AT4G27300, AT4G27480, AT4G27654, AT4G27740, AT4G28030, AT4G28330, AT4G28550, AT4G28650,
AT4G28770, AT4G28775, AT4G28915, AT4G28920, AT4G29110, AT4G29270, AT4G29770, AT4G29890, AT4G29930, AT4G30020, AT4G30060, AT4G30490, AT4G30500, AT4G30670, AT4G30750, AT4G30760, AT4G30770, AT4G30990, AT4G31020, AT4G31110, AT4G31140, AT4G31330, AT4G31470, AT4G31480, AT4G31510,
AT4G31930, AT4G32030, AT4G32370, AT4G32375, AT4G32378, AT4G32380, AT4G32560, AT4G32970, AT4G33490, AT4G33610, AT4G33690, AT4G33740, AT4G33960, AT4G33985, AT4G34332, AT4G34690, AT4G34695, AT4G34780, AT4G34790, AT4G34881, AT4G34950, AT4G35030, AT4G35130, AT4G35519, AT4G35820,
AT4G35837, AT4G35840, AT4G35850, AT4G35940, AT4G35985, AT4G35987, AT4G36268, AT4G36270, AT4G36370, AT4G36550, AT4G36700, AT4G36750, AT4G36980, AT4G37225, AT4G37235, AT4G37510, AT4G38215, AT4G38490, AT4G38495, AT4G38690, AT4G39580, AT4G39600, AT4G39720, AT4G39880, AT4G39900,
AT5G01075, AT5G01090, AT5G01230, AT5G01300, AT5G01365, AT5G01710, AT5G01712, AT5G01881, AT5G02080, AT5G02480, AT5G02580, AT5G02640, AT5G02990, AT5G03060, AT5G03310, AT5G03435, AT5G03510, AT5G03980, AT5G04267, AT5G04386, AT5G04970, AT5G05230, AT5G05330, AT5G05657, AT5G05830,
AT5G06040, AT5G06370, AT5G06380, AT5G06550, AT5G06670, AT5G07080, AT5G07170, AT5G07225, AT5G07230, AT5G07570, AT5G07600, AT5G07620, AT5G07630, AT5G07860, AT5G08400, AT5G08520, AT5G08650, AT5G08660, AT5G09210, AT5G09240, AT5G09460, AT5G09461, AT5G09462, AT5G09463, AT5G10160,
AT5G10190, AT5G10210, AT5G10420, AT5G10800, AT5G10960, AT5G11000, AT5G11080, AT5G11220, AT5G11280, AT5G11660, AT5G11810, AT5G11910, AT5G11980, AT5G11990, AT5G12043, AT5G12050, AT5G12190, AT5G12260, AT5G12300, AT5G12323, AT5G12930, AT5G13200, AT5G14770, AT5G14850, AT5G14860,
AT5G15060, AT5G15070, AT5G15240, AT5G15500, AT5G15510, AT5G15725, AT5G15780, AT5G15815, AT5G15820, AT5G15948, AT5G15950, AT5G16520, AT5G16730, AT5G17080, AT5G17580, AT5G17740, AT5G17795, AT5G18310, AT5G18370, AT5G18740, AT5G19050, AT5G19095, AT5G19172, AT5G19270, AT5G19590,
AT5G19680, AT5G20225, AT5G20447, AT5G22315, AT5G22320, AT5G22608, AT5G23170, AT5G23180, AT5G23430, AT5G23490, AT5G24000, AT5G24010, AT5G24370, AT5G24650, AT5G25240, AT5G25490, AT5G26250, AT5G26740, AT5G26990, AT5G27220, AT5G27330, AT5G27340, AT5G28190, AT5G32440, AT5G33390,
AT5G35050, AT5G35460, AT5G35540, AT5G35603, AT5G36210, AT5G36240, AT5G37430, AT5G37474, AT5G38500, AT5G38780, AT5G39090, AT5G39200, AT5G39530, AT5G40190, AT5G40510, AT5G40630, AT5G40810, AT5G40900, AT5G40981, AT5G41140, AT5G41761, AT5G41992, AT5G42000, AT5G42140, AT5G42232,
AT5G42320, AT5G42325, AT5G42420, AT5G42690, AT5G43100, AT5G43390, AT5G43403, AT5G43420, AT5G43450, AT5G43455, AT5G43460, AT5G43670, AT5G43680, AT5G44260, AT5G44310, AT5G44470, AT5G44630, AT5G44820, AT5G44840, AT5G44900, AT5G45095, AT5G45280, AT5G45630, AT5G45880, AT5G46440,
AT5G46780, AT5G46810, AT5G46900, AT5G47160, AT5G47180, AT5G47530, AT5G47540, AT5G47660, AT5G47970, AT5G48175, AT5G48320, AT5G48350, AT5G48370, AT5G48385, AT5G48550, AT5G48790, AT5G49200, AT5G49210, AT5G49260, AT5G49380, AT5G49540, AT5G49760, AT5G49860, AT5G49900, AT5G50840,
AT5G51390, AT5G51780, AT5G51795, AT5G51950, AT5G52150, AT5G52280, AT5G52420, AT5G52430, AT5G52530, AT5G52680, AT5G52710, AT5G52720, AT5G53020, AT5G53030, AT5G53440, AT5G53451, AT5G53480, AT5G53486, AT5G53500, AT5G53940, AT5G54020, AT5G54360, AT5G54400, AT5G54585, AT5G54630,
AT5G54750, AT5G55150, AT5G55350, AT5G55507, AT5G55508, AT5G55570, AT5G55650, AT5G55660, AT5G56370, AT5G56430, AT5G56452, AT5G56530, AT5G56890, AT5G57200, AT5G57391, AT5G57400, AT5G57565, AT5G57650, AT5G57655, AT5G57670, AT5G57730, AT5G57770, AT5G58300, AT5G58420, AT5G58595,
AT5G58830, AT5G59305, AT5G59540, AT5G59760, AT5G59770, AT5G59960, AT5G60150, AT5G60460, AT5G60520, AT5G60800, AT5G60840, AT5G61240, AT5G61290, AT5G61445, AT5G61490, AT5G61605, AT5G61660, AT5G62210, AT5G62360, AT5G62370, AT5G62760, AT5G62770, AT5G62780, AT5G62970, AT5G63180,
AT5G63930, AT5G64030, AT5G64110, AT5G64170, AT5G64180, AT5G64550, AT5G64552, AT5G64670, AT5G64816, AT5G65040, AT5G65207, AT5G65240, AT5G65340, AT5G65575, AT5G65650, AT5G66080, AT5G66240, AT5G66710, AT5G66960, AT5G67090, AT5G67130, AT5G67350, AT5G67390, AT5G67430, AT5G67460,
ATBET12, ATCS, ATERDJ2A, ATG2, ATG8F, ATGP4, ATI2, AtIPCS1, ATK4, ATL9, ATP-PRT2, ATPK7, ATPMEPCRD, AtS40-3, ATSPO11-1, AXR3, AXS1, BAC2, BAG2, BAG7, BAM1, BAM3, BAP1, BBX14, BBX21,
BCA3, BCA5, BCB, BETA-TIP, BGAL12, BGAL8, BGLU22, BGLU40, BIN4, BIO2, BIR1, BOP1, BPA1, BPC2, BPEp, BRD4, BRL2, BRL3, BRS1, BSK11, BSL1, BST1, bZIP52, bZIP58, C/VIF1,
C4H, CAF1b, CALS1, CAX2, CAX3, CBL9, CCB4, CCD8, CCP2, CCR2, CDC6, CDF3, CDT1, CEL3, CESA1, CESA9, CH1, CHIA, CHX21, CIA2, CIB22, CID4, CID9, CIP7, CIPK12,
CIPK22, CKL6, CKX3, CKX7, CLE12, CLE21, CLPR1, CM3, CNBT1, CNGC1, CNGC12, CNGC17, CNGC3, CNX1, COP9, COPT1, cpHsc70-2, CPK15, CPK29, CPK6, CRF2, CRF5, CRK, CRK25, CRK37,
CRK5, CRTISO, CSLA14, CSLB02, CSTF77, CUL3B, CUL4, CWINV5, cwINV6, CYCB1;3, CYCB1;4, CYCD1;1, CYCD3;2, CYCD5;1, CYP705A3, CYP705A30, CYP705A33, CYP705A9, CYP706A7, CYP707A3, CYP710A1, CYP711A1, CYP71A19, CYP71B37, CYP79A2,
CYP81D7, CYP81F4, CYP82C4, CYP84A4, CYP94B1, CYP96A1, CYP96A4, CYSD1, DAF1, DAW1, DEAR3, DECOY, DEG2, DEG9, DES-1-LIKE, DGK2, DGK3, DHDPS2, DHNAT2, DIC3, DIS1, DiT1, DiT2.2, DL1D, DLAH,
DND1, DOF2.4, DRIP2, DRM2, DRT100, EBS5, EC1.3, EDS5, EFE, EFS, EHB1, ELF4, emb1129, EMB1144, emb1441, EMB1467, emb1688, emb1967, EMB2083, emb2184, EMB2745, EMB2761, ENODL1, ENODL10, ENT6,
ENT7, ERD3, ETT, EXL7, EXO70A3, EXO70D2, EXO84B, EXP26, EXPA17, EXPA20, EXPA21, EXPA4, F8H, FAB1A, FAB1D, FAH1, FAO3, FAR7, FDH, FEY, FIM5, FLA12, FLA7, FLD, FLN2,
FLU, FMA, FMO1, FOLB2, FOLK, FQR1, FUC1, FUS3, FUS9, FUT11, G18E, G6PD3, GA20OX5, GALT1, GATA11, GAUT1, GAUT11, GAUT14, GBF2, GCP2, GCS1, GFAT, GGH2, GGPS3, GH9B13,
GILP, GILT, GlcNAc1pUT2, GLIP3, GLIP7, GLP5, GLP6, GONST3, GPAT1, GPAT6, GPT2, GR-RBP5, GRL, GRP20, GRP23, GSA1, GSTF12, GSTU1, GSTU27, GSTU28, GSTU3, GSTU7, GTR1, GulLO3, HAT3,
HB-12, HB-2, HB-7, HB17, HB20, HCF106, HCF152, HCHIB, HD2B, HDA6, HDG10, HDG11, HDG3, HDK, HEMD, HLS1, HMA2, HMGB2, HSBP, HSFB4, HSFC1, HSL1, HSP60-2, HTA2, HVA22C,
HVA22D, IAA12, IAA13, IAA16, ICU2, IDA, IDD11, IDL5, IM, IMPA-8, IMPL2, IQD1, IQD12, IQD13, IQD27, IRT2, IRX9-L, J2, JAL22, JAL34, JP630, KAN, KAPP, KAT2, KEA1,
KEA6, KICP-02, KING1, KNAT4, KRP2, KRP6, LAC12, LAC8, LACS9, LAF1, LAG13, LAS, LAS1, LAX3, LAZ5, LBD14, LBD27, LBD31, LBD37, LCR, LCR20, LCR22, LCR29, LCR3, LCR51,
LCR54, LCR57, LCR7, LCR72, LECRKA4.2, LEP, LGO, LHCA2, LINC1, LOG6, LOH2, LON4, LpxD1, LRL1, LSH7, LSMT-L, LSU3, LWD2, MAPKKK20, MCA2, MDAR4, MDP40, MEE11, MEE13, MEE23,
MEE62, MES4, MIR157a, MIR164c, MIR165a, MIR165b, MIR166e, MIR166f, MIR394a, MIR400, MIR822, MIR823, MIR844, MKK7, MKP1, MLO3, MLP34, MPK20, MPK9, MRB1, MSI3, MSR1, MSRB4, MT3, MTHFR2,
MYB0, MYB122, MYB40, MYB42, MYB47, MYB66, MYB83, MYB89, MYB90, MYBC1, NAC003, NAC007, NAC032, NAC061, NAC1, NADK1, NAGS1, NAI1, NAI2, NAP, NAXT1, NDA2, NDB2, NF-YA5, NF-YA6,
NF-YC11, NFU1, NGA3, NHX2, NIC1, NINJA, NOGC1, NOI, NPR1, NRAMP2, NRPB4, NRPB8B, NRPD1B, NRPE3B, NST1, NTL, NTL8, NUDT12, NUDX25, OCT2, OFP8, OLI2, OPT1, ORP1C, ORP4B,
OTP81, OVA5, OXP1, P5CS1, PAB4, PABN1, PAD4, PAO5, PAP15, PAP18, PAP19, PAP23, PARP1, PBB1, PCK2, PCR1, PDE318, PDE320, PDE340, PDF1.3, PDF1.5, PDF2.5, PDK1, PDLP6, PDX1.2,
PEN1, PEP7, PEPKR1, PEPR2, PEX6, PGA4, PGIP1, PGL1, PGL2, PGPS2, PGR7, PGRL1B, PGSIP8, PHT4;1, PIF3, PIN8, PIP1A, PIP2A, PIP2B, PIP5K1, PIRL1, PIRL5, PIRL6, PIRL7, PIRL8,
PKT4, PLDGAMMA1, PLL5, PMEPCRA, PMSR2, PP2-A15, PP2A-1, PPa2, PPD6, PPOX, PRE1, PRN, PRORP1, PROT2, PRP4, PRS, PSI-P, PSK1, PSK3, PSK4, PSY1R, PTAC2, PUB18, PUB25, PUB29,
PUB39, PUB45, PUB9, PUM10, PUM15, PUM4, PUM8, PUP6, PUX2, PVA12, PYD4, QWRF4, RABA2c, RABA5d, RABA6a, RABC2A, RABC2b, RABG3B, RALF1, RALFL10, RALFL18, RALFL20, RALFL34, RALFL6, RAN1,
RBL7, RBP47B, RBX1, RCY1, RD2, RDM4, RDR6, RDUF2, REV, RGF7, RGF9, RGLG4, RH20, RH39, RHA1, RHD1, RHM1, RIC3, RIC4, RIN13, RK2, RKD2, RKD4, RL6, RLP32,
RLP42, RLP44, RLP55, ROC3, ROC5, ROXY1, RPF2, RPL18, rps15ae, RPS5B, RPT2, RPT5B, RR23, RRP41L, RRTF1, RTFL19, RTFL6, RTM1, RTNLB3, RUG2, RUL1, RUXF, SAG101, SAH7, SAM-2,
SCE1, SCL5, SCN1, scpl22, scpl23, scpl40, SCPL9, SCRL15, SCRL16, SCRL4, SDE3, SDP6, SDR5, SEC1B, SGP2, SGT, SHM2, SIK1, SK13, SKIP3, SLD5, SLK2, SNRK2.10, SNRK2.5, SNZ,
SOL1, SP1L5, SPDS2, SPT16, SRF6, STI, STO, STP11, STY8, SUC8, SUMM2, SUN2, SUS6, SVR3, SWC2, SWEET2, SWEET4, SYP21, TAC1, TAF11, TASIR-ARF, TBL14, TBL18, TBL25, TBL27,
TBL3, TBL33, TBL38, TBL41, TBL43, TBL6, TCP14, TDT, TET17, TET9, TFL2, TI2, Tic20-IV, Tic22-IV, TIFY7, TIM17-2, TIP4;1, TKL, TO1, TOC64-III, TOC75-IV, TOE3, TOPP9, TPK2, TPK4,
TPS03, TPS10, TPS12, TPS8, TRFL5, TRFL9, TRH1, TRM11, TRM21, TRM26, TRM82, TRM9, TSF, TT1, TT12, TTA2, TUA5, UBC17, UBC30, UBC31, UBC5, UBP18, UBP19, UCP2, UGD1,
UGT72E2, UGT73C7, UGT76B1, UGT76C2, UGT84A1, UGT85A2, UGT88A1, UMAMIT30, UMAMIT33, UMAMIT4, UVR8, VAMP712, VATG3, VHA-A2, VSR6, WAG1, WIN2, WIP3, WIT2, WLIM2a, WNK1, WNK3, WNK8, WOX8, WRKY10,
WRKY29, WRKY65, WRKY8, WSD1, XCT, XIF, XRCC4, XSP1, XTH15, XTH26, XTH29, XTH30, XTH6, Y14, YLS7, YUC5, YUC7, ZAC, ZAT11, ZFP1, ZIP1, ZIP2, ZIP5, ZPR1, ZPR2,
ZPR3, ZPR4, ZW2
